Organism: Gallus gallus
Source: Gene Ontology annotations
Aspect: cellular component
Evidence codes: IEA electronic annotation

Genes annotated directly (2):
- PQLC2 (PQ loop repeat containing 2): located in, IEA
- PQLC2L (PQ loop repeat containing 2 like): located in, IEA

Further genes annotated to more specific terms (209):
A0A8V0X9R3, A0A8V0YM68, A0A8V0ZT76, A0A8V0ZVA9, A0A8V1AFM6, ABCA2, ABCA5, ABCB6, ABCB9, ABCD4, ABHD6, ACP2, ANXA6, AP5M1, ARF1, ARF6, ARL8A, ARL8B, ARL8BL, ATP10B, ATP13A2, ATP1A1, ATP1B1, ATP6AP2, ATP6V0C,
ATP6V0D1, ATP6V0D2, ATP6V1A, ATP6V1D, ATP6V1G1, ATXN3, B2M, BLB1, BLB2, BORCS5, BORCS7, BORCS8, BRI3, CATSPER4, CCZ1, CD63, CDIP1, CHMP1B, CHMP2A, CHMP2B, CHMP3, CHMP4C, CHMP5, CHMP7, CLCN3,
CLCN4, CLCN7, CLN5, CTNS, CTSD, CUBN, CYB561A3, DEPDC5, DEPTOR, DMA, DMB1, DMB2, FLCN, FNIP1, FNIP2, GAA, GLMP, GPR137B, GPR137C, GPR143, GPR155, HGSNAT, HPS4, HPS6, HSPA8,
ITFG2, ITM2C, KICS2, KPTN, LAMP1, LAMP2, LAMP3, LAMP5, LAMTOR1, LAMTOR2, LAMTOR3, LAPTM4A, LAPTM4B, LAPTM5, LITAF, LMBRD1, LOC107049673, LOC107050229, LOC107054634, LOC776719, LRRC8A, M6PR, MAPKAP1, MARCHF1, MARCHF2,
MARCHF8, MCOLN1, MFSD1, MFSD8, MHCY2B1, MHCY2B2, MHCY2B7, MIOS, MITF, MLST8, MPEG1, MTOR, MYO7A, NEU3, NPC1, NPRL3, OCA2, OSBPL10, OSBPL11, OSBPL9, P23068, P2RX4, PIP4P1, PLEKHM1, PLEKHM2,
PPT1, RAB12, RAB30, RAB39A, RAB39B, RAB7A, RNF13, RNF152, RPTOR, RRAGD, SAR1A, SAR1B, SCARB2, SEC13, SEH1L, SESN2, SIDT2, SLC11A1, SLC11A2, SLC15A4, SLC17A5, SLC17A9, SLC26A11, SLC29A3, SLC2A6,
SLC30A10, SLC30A2, SLC30A3, SLC30A4, SLC35F6, SLC37A3, SLC38A7, SLC38A9, SLC39A8, SLC45A1, SLC46A3, SLC48A1, SLC7A11, SORT1, SPAG9, SPPL2A, SPPL2C, STX17, SYT7, SZT2, TASL, TBC1D7, TECPR1, TFEB, TLDC1,
TM6SF1, TMBIM1, TMEM106B, TMEM165, TMEM173, TMEM175, TMEM192, TMEM45B, TMEM55A, TMEM59, TMEM63A, TMEM63B, TMEM63C, TMEM79, TMEM9, TPCN2, TRIM23, TRPM2, TSC2, TSPAN1, UBXN6, VAMP7, VOPP1, VPS11, VPS13A,
VPS16, VPS18, VPS33A, VPS33B, VPS41, VTI1B, WDR24, WDR59, WDR81

GO term: lytic vacuole membrane
The lipid bilayer surrounding a lytic vacuole and separating its contents from the cytoplasm of the cell.
Identifier: GO:0098852
Parent terms: is a vacuolar membrane; part of lytic vacuole
Child terms with annotated genes: lysosomal membrane (211)
